Organism: Dictyostelium discoideum
Source: Gene Ontology annotations
Aspect: biological process
Evidence codes: IBA biological aspect of ancestor; IEA electronic annotation; ISS sequence or structural similarity

Genes annotated directly (1):
- dtymk (dTMP kinase): acts upstream of or within, ISS | involved in, IEA; IBA

GO term: dTDP biosynthetic process
The chemical reactions and pathways resulting in the formation of dTDP, deoxyribosylthymine diphosphate (2'-deoxyribosylthymine5'-diphosphate).
Identifier: GO:0006233
Synonyms: dTDP anabolism; dTDP biosynthesis; dTDP formation; dTDP synthesis
Parent terms: is a pyrimidine deoxyribonucleoside diphosphate biosynthetic process; is a pyrimidine deoxyribonucleotide biosynthetic process; is a dTDP metabolic process
